Organism: Homo sapiens
Source: DSigDB
Evidence: PubChem bioassay activity

Targets (2):
- ABCB1 (ATP binding cassette subfamily B member 1)
- CBX1 (chromobox 1): Potency 0.006 uM

Compound: carisoprodol
